Organism: Drosophila melanogaster
Source: Gene Ontology annotations
Aspect: biological process
Evidence codes: NAS non-traceable author statement; TAS traceable author statement

Genes annotated directly (4):
- gt (giant): involved in, NAS PMID:11691830; TAS PMID:15382142
- Kr (Kruppel): involved in, TAS PMID:15382142
- kni (knirps): involved in, TAS PMID:15382142
- hb (hunchback): involved in, NAS PMID:11691830; TAS PMID:15382142

Further genes annotated to more specific terms (20):
tll, clos, Raf, Shc, tsl, cnk, cic, rl, Ras85D, bcd, oc, fs(1)N, tor, trk, Dsor1, osk, fs(1)M3, bowl, fs(1)h, csw

GO term: zygotic determination of anterior/posterior axis, embryo
The specification of the anterior/posterior axis of the embryo by products of genes expressed in the zygote; exemplified in insects by the gap genes, pair rule genes and segment polarity gene cascade.
Identifier: GO:0007354
Parent terms: is a anterior/posterior axis specification, embryo
Child terms with annotated genes: anterior region determination (2); posterior abdomen determination (1); terminal region determination (17)
